Gene list: neuroepithelium
Species: Homo sapiens
Database: Harmonizome dataset TISSUES Curated Tissue Protein Expression Evidence Scores
Description: 1: Simple columnar epithelium made up of cells specialized to serve as sensory cells for the reception of external stimuli, as the sensory cells of the cochlea, vestibule, nasal mucosa, and tongue. 2: The epithelium of the ectoderm, from which the central nervous system is developed. (BRENDA Tissue and Enzyme Source Ontology, BTO_0000314)
Set type: tissue
Association: protein-tissue associations by integrating evidence from manual literature curation
Measurement: association by literature curation

Genes (19):
- ABCB6 (ATP binding cassette subfamily B member 6 (LAN blood group))
- APCDD1 (APC down-regulated 1)
- CES4A (carboxylesterase 4A)
- CGN (cingulin)
- CNKSR1 (connector enhancer of kinase suppressor of Ras 1)
- ELMO2 (engulfment and cell motility 2)
- IFT88 (intraflagellar transport 88)
- KCNMB2 (potassium calcium-activated channel subfamily M regulatory beta subunit 2)
- NET1 (neuroepithelial cell transforming 1)
- PDLIM7 (PDZ and LIM domain 7)
- PPP4R1 (protein phosphatase 4 regulatory subunit 1)
- PRMT8 (protein arginine methyltransferase 8)
- PRPF3 (pre-mRNA processing factor 3)
- PRXL2B (peroxiredoxin like 2B)
- PUDP (pseudouridine 5'-phosphatase)
- SLC4A7 (solute carrier family 4 member 7)
- SOX11 (SRY-box transcription factor 11)
- TADA1 (transcriptional adaptor 1)
- ZNF512 (zinc finger protein 512)
